Organism: Homo sapiens
Source: Enrichr library Virus-Host PPI P-HIPSTer 2020
Set type: human proteins that interact, or are predicted to interact, with a virus or viral protein
Resource: http://phipster.org/

Genes (14):
GRB2, SFN, SRC, STAT1, STAT3, TERF1, TERF2, TRIM28, YWHAB, YWHAE, YWHAG, YWHAH, YWHAQ, YWHAZ

Gene list: Human betaherpesvirus 5 membrane protein US12 (gene: US12)
